HLA-B
Homo sapiens, Harmonizome dataset Pathway Commons Protein-Protein Interactions

major histocompatibility complex, class I, B. HLA-B belongs to the HLA class I heavy chain paralogues. This class I molecule is a heterodimer consisting of a heavy chain and a light chain (beta-2 microglobulin). The heavy chain is anchored in the membrane. Class I molecules play a central role in the immune system by presenting peptides derived from the endoplasmic reticulum lumen. They are expressed in nearly all cells. The heavy chain is approximately 45 kDa and its gene contains 8 exons. Exon 1 encodes the leader peptide, exon 2 and 3 encode the alpha1 and alpha2 domains, which both bind the peptide, exon 4 encodes the alpha3 domain, exon 5 encodes the transmembrane region and exons 6 and 7 encode the cytoplasmic tail. Polymorphisms within exon 2 and exon 3 are responsible for the peptide binding specificity of each class one molecule. Typing for these polymorphisms is routinely done for bone marrow and kidney transplantation. Hundreds of HLA-B alleles have been described. [provided by RefSeq, Jul 2008] (NCBI Entrez Gene Database, 3106)

Link: http://www.ncbi.nlm.nih.gov/gene/3106
Set type: interacting protein
Association: protein-protein associations from low-throughput or high-throughput protein-protein interaction data
Measurement: association by data aggregation

Genes (1289):
AASDHPPT, ABI1, ABO, ABR, ACACA, ACADVL, ACAP2, ACAT1, ACAT2, ACBD5, ACP1, ACSF2, ACSL3, ACSL5, ACTB, ACTBL2, ACTG1, ACTN1, ACTN4, ACTR1A, ACTR2, ADAP1, ADD1, ADD3, ADRB2,
ADRM1, ADSS2, AFP, AGK, AGPS, AHCY, AHNAK, AHSA1, AIFM1, AIMP1, AIP, AKR1B1, AKR7A2, AKT1, ALB, ALDH1B1, ALDH3A2, ALDH9A1, AMPD1, ANAPC7, ANKFY1, ANXA11, ANXA2, ANXA6, ANXA9,
AP1B1, AP1M2, AP1S1, AP2A1, AP2A2, AP2B1, AP2M1, AP3B1, AP3D1, AP3M1, AP3S1, APEH, APEX1, APP, APPL2, ARAF, ARAP3, ARCN1, ARF1, ARF3, ARF4, ARF5, ARF6, ARFGEF1, ARFGEF2,
ARFRP1, ARG1, ARHGAP1, ARHGAP17, ARHGAP18, ARHGAP8, ARHGEF1, ARHGEF10L, ARHGEF2, ARHGEF26, ARHGEF4, ARHGEF7, ARL1, ARL15, ARL2, ARL5A, ARL6IP1, ARL8B, ARPC2, ATF7IP, ATG3, ATG4B, ATG7, ATP1A1, ATP1A2,
ATP5F1A, ATP5F1B, ATP5MG, ATP6V0C, ATP6V1A, ATP6V1B2, ATP6V1C2, ATP6V1D, ATP6V1E1, ATP6V1H, ATR, B2M, B3GAT3, BAG4, BAIAP2, BANF1, BCAP31, BCAS2, BCKDHA, BIN1, BLOC1S1, BLOC1S2, BLOC1S4, BNIP1, BRIX1,
BTF3, BZW1, BZW2, C11orf58, C18orf32, C1QBP, C8orf33, CAB39, CACYBP, CAD, CALM1, CALR, CAND1, CANX, CAPRIN1, CAPZA1, CAPZB, CASK, CAV1, CBR1, CBR3, CBS, CCT2, CD44, CD46,
CD81, CD8A, CD9, CDC23, CDC37, CDC42, CDC42BPB, CDC42BPG, CDC42SE2, CDC5L, CDH1, CDIPT, CDK1, CDK11A, CDK5, CDKN2A, CFL1, CHD4, CHEK1, CHMP2A, CHMP4B, CHMP6, CHP1, CIB1, CISD2,
CKAP4, CKAP5, CKB, CKMT1A, CLASP2, CLCN7, CLDN3, CLIC1, CLIC4, CLN5, CLPB, CLPP, CLTA, CLTC, CLTCL1, CNN2, CNN3, CNOT9, COA6, COG3, COG4, COG5, COPA, COPB1, COPB2,
COPE, COPG1, COPS3, COPZ1, COX4I1, COXFA4, CPLX1, CPNE1, CPSF1, CPSF6, CPT1A, CRK, CS, CSDE1, CSE1L, CSK, CSNK1D, CSNK2A2, CSTB, CTNNB1, CTNND1, CTPS1, CTSA, CUL3, CUX1,
CYB5B, CYCS, CYFIP1, CYTH1, CYTH2, CYTH3, DAD1, DAP3, DAZAP1, DCTN2, DCTPP1, DDB1, DDOST, DDT, DDX1, DDX17, DDX21, DDX24, DDX27, DDX3X, DDX5, DGAT2L7P, DGKQ, DHX15, DHX30,
DHX57, DHX9, DIABLO, DIAPH1, DKC1, DLAT, DNAAF4, DNAJA1, DNAJB11, DNAJC10, DNM1L, DNM2, DOCK1, DOCK5, DOP1B, DRG1, DSC3, DSP, DSTN, DTNBP1, DTYMK, DUSP23, DUSP3, DUT, DYNC1H1,
DYNC1I2, DYNC1LI1, DYNC1LI2, DYNLL1, DYNLRB1, ECHS1, ECPAS, ECSIT, EEF1A1, EEF1A2, EEF1B2, EEF1D, EEF1G, EEF2, EFTUD2, EGFR, EHD1, EHD4, EIF2S3, EIF3D, EIF3F, EIF3H, EIF3I, EIF4A1, EIF5A,
EIF6, ELAVL1, ELMO3, EML4, ENO1, ENO2, EPB41L2, EPB41L5, EPCAM, EPHB2, ERAP1, ERBB3, ERBIN, ERGIC1, ERGIC2, ERLEC1, ERLIN2, ERP29, ESD, ESYT1, ETHE1, EWSR1, EXOC1, EXOC2, EXOC3,
EXOC4, EXOC5, EXOC6, EXOC7, EXOC8, EXOSC1, EXOSC10, EXOSC2, EXOSC4, EXOSC9, EXPH5, EZR, FANCI, FAR2, FASN, FAU, FBL, FDFT1, FEN1, FERMT1, FGD3, FGD4, FHL1, FIG4, FKBP3,
FLCN, FLII, FLNA, FLNB, FLNC, FLOT1, FN1, FNBP1L, FNIP1, FNTA, FSCN1, FTSJ3, FUS, FUT8, G3BP1, G6PD, GABARAP, GABARAPL2, GADD45GIP1, GALC, GANAB, GAPDH, GAPVD1, GAR1, GARS1,
GBA1, GBF1, GCN1, GDI1, GDI2, GET4, GFAP, GFPT1, GLA, GLRX5, GLUL, GM2A, GMPPA, GMPS, GNA11, GNAQ, GNL3, GNPAT, GOLGA7, GOLIM4, GOLPH3, GOLPH3L, GOLT1B, GOPC, GOSR1,
GOSR2, GOT1, GOT2, GPC4, GPC6, GPRC5A, GRB2, GRB7, GRPEL1, GRSF1, GRTP1, GRWD1, GSK3B, GSPT1, GSTP1, GTF2I, GTPBP1, H1-0, H1-10, H1-2, H2AC4, H2AZ2, H2BC13, H2BC21, H4C6,
HACD3, HADHA, HADHB, HAT1, HAUS1, HAUS3, HAX1, HBA2, HGS, HINT1, HIP1, HIP1R, HLA-A, HLA-C, HLA-H, HNRNPA0, HNRNPA1, HNRNPA2B1, HNRNPA3, HNRNPAB, HNRNPC, HNRNPD, HNRNPDL, HNRNPF, HNRNPH1,
HNRNPH2, HNRNPH3, HNRNPK, HNRNPL, HNRNPM, HNRNPR, HNRNPU, HOOK1, HOOK2, HP1BP3, HPRT1, HSD17B10, HSD17B4, HSDL2, HSP90AA1, HSP90AA2P, HSP90AB1, HSP90B1, HSPA1B, HSPA1L, HSPA4, HSPA4L, HSPA5, HSPA6, HSPA7,
HSPA8, HSPA9, HSPD1, HSPE1, HSPH1, HTT, IARS1, IARS2, IFIT5, IGF2BP1, IGF2BP2, IGF2BP3, ILF2, ILF3, ILK, IPO5, IPO7, IQGAP1, IQGAP2, IRF9, IST1, ITGA2, ITGA3, ITGA6, ITGB1,
ITGB4, ITM2B, ITPK1, JAK1, KBTBD6, KCNH2, KCTD12, KEAP1, KHDRBS1, KHSRP, KIF11, KIF5B, KLC1, KLC2, KLC4, KNTC1, KPNA3, KPNB1, KRAS, KRT1, KRT10, KRT13, KRT14, KRT16, KRT2,
KRT24, KRT5, KRT6C, KRT71, KRT75, KRT9, KYAT3, LAGE3, LAMP1, LAMP2, LAMTOR3, LANCL1, LARP1, LBR, LDHA, LEMD3, LGALS1, LGALS3, LGALS3BP, LGALS4, LGMN, LILRB1, LILRB2, LIN7C, LLGL1,
LLGL2, LMAN1, LMNB1, LRBA, LRPPRC, LRRC40, LRRC57, LRRC59, LRRFIP1, LSG1, LSM2, LTA4H, LYAR, LYN, MAD2L1, MAGED2, MAP1S, MAP2K1, MAP2K2, MAP2K3, MAP2K4, MAP4, MAPK1, MAPK13, MAPK14,
MAPK3, MAPK8, MAPKAPK2, MAPRE1, MARCKSL1, MARS1, MASP1, MATR3, MCAM, MCM2, MCM3, MCM6, MCM7, MCTS1, MDH2, MIF, MMS19, MOB1B, MON2, MOSPD2, MOV10, MPP2, MRPL40, MRPS14, MRPS17,
MRPS23, MRPS27, MRPS28, MSH6, MSN, MTHFD1, MTOR, MTPN, MTREX, MVB12A, MVP, MX1, MYBBP1A, MYH14, MYH9, MYL12A, MYL6, MYL6B, MYO18A, MYO1D, MYO1E, MYO6, MYOF, NAA15, NAAA,
NACA, NACA4P, NAGLU, NAP1L1, NAPA, NAPG, NASP, NCAPG, NCOA7, NCSTN, NDUFA9, NDUFS1, NEDD1, NEDD4, NEDD8, NEK6, NEK9, NEO1, NEU1, NF1, NF2, NIBAN2, NIP7, NIPSNAP1, NIPSNAP2,
NKIRAS2, NKRF, NOP2, NPEPPS, NPM1, NRAS, NSDHL, NSF, NSMAF, NT5E, NTPCR, NUCLEOLIN, NUDC, NUDT1, NUDT16L1, NUDT21, NUDT4, NUDT5, NUP155, NUP210, NUP43, NUP88, NUTF2, NXF1, OAT,
OSBP, OSBPL11, OSBPL3, OSBPL8, OXSR1, P4HB, PA2G4, PABPC1, PABPC4, PACSIN2, PAICS, PCBD1, PCBP1, PCK1, PCMT1, PCNA, PCTP, PCYOX1, PDCD4, PDCD5, PDCD6IP, PDHB, PDIA4, PDIA6, PDS5A,
PDS5B, PDXK, PDZD8, PEBP1, PFAS, PFKL, PFKP, PFN1, PFN2, PGAM1, PGAM5, PGD, PGRMC1, PHB1, PHGDH, PHLDA1, PHLDA2, PHLDA3, PHLDB1, PICK1, PIGS, PIK3CA, PIK3CB, PIK3R1, PIK3R2,
PIK3R3, PIK3R4, PITPNA, PITPNB, PITPNM1, PKM, PKN2, PLA2G4A, PLEC, PLEK2, PLEKHA1, PLEKHF2, PLIN3, PLLP, PLOD1, PLRG1, PLS1, PLS3, PLXNB2, PMF1, PNP, POFUT2, POLR1A, PON2, POTEE,
PPA1, PPIA, PPIB, PPM1B, PPP1CA, PPP1CC, PPP2CA, PPP2CB, PPP2R1A, PPP2R1B, PPP2R2A, PPP2R2B, PPT1, PRDX1, PRDX2, PRDX3, PRDX4, PREP, PRH2, PRKAA1, PRKAB1, PRKAG1, PRKAR2A, PRKCI, PRKCSH,
PRKCZ, PRKDC, PRNP, PRPF19, PRPF6, PRRC1, PSAP, PSEN1, PSMA1, PSMA6, PSMA7, PSMB1, PSMB3, PSMB4, PSMB6, PSMC1, PSMC4, PSMC6, PSMD1, PSMD13, PSMD2, PSMD3, PSMD4, PSMD6, PSME3,
PTBP1, PTCD3, PTGES2, PTGES3, PTGFRN, PTK2, PTK2B, PTP4A1, PTPN1, PTPN6, PTPN9, PUF60, PWP1, RAB11A, RAB13, RAB14, RAB18, RAB1A, RAB1B, RAB20, RAB21, RAB25, RAB2A, RAB35, RAB3GAP2,
RAB43, RAB5A, RAB5B, RAB5C, RAB6A, RAB7A, RAB8A, RAB9A, RABL2A, RABL6, RAC1, RAC2, RACK1, RAE1, RALA, RALB, RAN, RANBP1, RANBP6, RANGAP1, RAP1A, RAP1GDS1, RAP2B, RARS1, RB1,
RBBP4, RBBP7, RBM14, RBM28, RBM39, RBMXL2, RBX1, RCBTB1, RCC1, RCC2, RCN2, RDX, REPS1, RFC5, RHEB, RHOA, RHOC, RHOF, RHOG, RHOT1, RHOT2, RIC8A, RIN1, RINT1, RMND1,
RNMT, RO60, ROCK1, RPA3, RPF2, RPL10, RPL10A, RPL10L, RPL11, RPL12, RPL13, RPL14, RPL15, RPL18, RPL18A, RPL19, RPL21, RPL22, RPL23, RPL23A, RPL24, RPL26L1, RPL27, RPL28, RPL29,
RPL3, RPL30, RPL31, RPL32, RPL36, RPL37A, RPL38, RPL4, RPL5, RPL6, RPL7A, RPL7L1, RPL8, RPLP0, RPLP1, RPLP2, RPN1, RPN2, RPRD1B, RPS10, RPS13, RPS14, RPS15A, RPS16, RPS17,
RPS18, RPS2, RPS20, RPS21, RPS23, RPS24, RPS25, RPS3, RPS4X, RPS5, RPS6, RPS6KA1, RPS6KA3, RPS6KA4, RPS6KA5, RPS7, RPS8, RPS9, RRAS, RRAS2, RRM1, RRP1, RRS1, RSL1D1, RSU1,
RTCA, RTCB, RUFY1, RUVBL1, RUVBL2, S100A10, S100A11, SACM1L, SAMHD1, SAR1A, SARNP, SBDS, SCAMP1, SCAMP2, SCAMP3, SCAMP4, SCARB2, SCCPDH, SCFD2, SCP2, SCYL1, SDF2, SDF2L1, SDF4, SDHA,
SDHB, SEC11A, SEC13, SEC22B, SEC23A, SEC23B, SEC24A, SEC24B, SEC24C, SEC31A, SEC61A1, SEC61B, SEC61G, SEC63, SEL1L, SELENBP1, SEPTIN10, SEPTIN11, SEPTIN2, SEPTIN7, SEPTIN8, SEPTIN9, SERBP1, SET, SF3B1,
SF3B3, SFPQ, SFT2D2, SFXN1, SGK3, SGPL1, SGTA, SH2D3A, SH3BP1, SH3GL2, SH3GLB1, SH3GLB2, SHC1, SHD, SHMT2, SIGMAR1, SKP1, SLC1A5, SLC25A1, SLC25A24, SLC25A3, SLC25A5, SLC25A6, SLC30A9, SLIRP,
SLK, SMAD2, SMAD4, SMARCB1, SMC1A, SMC2, SMC3, SMC4, SNAP23, SNAP29, SNAPIN, SND1, SNF8, SNRNP200, SNRNP70, SNRPA, SNRPA1, SNRPB, SNRPB2, SNRPC, SNRPD1, SNRPD2, SNRPD3, SNRPE, SNRPG,
SNTB2, SNX1, SNX12, SNX13, SNX14, SNX15, SNX17, SNX2, SNX27, SNX3, SNX4, SNX5, SNX6, SNX7, SNX8, SNX9, SOD2, SPC25, SPTAN1, SPTBN1, SQOR, SQSTM1, SRC, SRP14, SRP54,
SRP68, SRP72, SRP9, SRPK1, SRRM2, SRSF1, SRSF10, SRSF3, SRSF5, SRSF7, SSB, SSBP1, SSR1, SSR4, SSRP1, STAM, STARD10, STARD7, STAT1, STAT3, STAT5A, STAT5B, STAT6, STBD1, STEAP3,
STK38, STK39, STMN1, STOML2, STRAP, STX12, STX17, STX18, STX3, STX4, STX5, STX7, STXBP2, STXBP3, STXBP5, SUMO1, SUN1, SUPT16H, SYK, SYNCRIP, SYNJ2BP, TAF15, TAGLN2, TAOK1, TAOK3,
TAP1, TAP2, TARDBP, TARS1, TBC1D1, TBC1D10B, TBC1D15, TBC1D17, TBC1D4, TBC1D9B, TBCA, TBCE, TCP1, TEFM, TELO2, TEX10, TFG, TFRC, TGFBRAP1, THOC6, TIA1, TIAL1, TIMM13, TIMM50, TJP2,
TKT, TLN1, TM9SF1, TMED1, TMED2, TMEM109, TMEM160, TMEM33, TMOD2, TMOD3, TNFAIP8, TNK1, TNRC6B, TOMM40, TOP1, TPD52, TPD52L2, TPI1, TPM3, TPP2, TPT1, TRA2A, TRAP1, TRAPPC3, TRAPPC4,
TRAPPC5, TRIB3, TRIM28, TRIP11, TRMT112, TSC1, TSG101, TSN, TSPAN8, TSR1, TSR2, TTC19, TTC39B, TTI1, TTLL12, TUBA1C, TUBA4A, TUBB, TUBB1, TUBB2A, TUBB4B, TUBGCP2, TUFM, TXLNA, TXN,
TXNDC17, U2AF1, U2AF2, U2SURP, UBA2, UBA52, UBC, UBD, UBE2D3, UBE2K, UBE2N, UCK2, UNC80, UNC93B1, UQCRC2, URGCP, USE1, USO1, USP14, USP9X, VAC14, VAMP3, VAPA, VAPB, VARS1,
VASP, VCP, VDAC1, VDAC2, VDAC3, VIM, VIPR1, VMA21, VPS11, VPS16, VPS18, VPS25, VPS26A, VPS28, VPS29, VPS33A, VPS33B, VPS35, VPS36, VPS37B, VPS39, VPS45, VPS4B, VPS51, VPS52,
VRK1, VSNL1, VTA1, WASH2P, WASHC2C, WASHC3, WASHC4, WASHC5, WBP2, WDFY1, WDFY3, WDR48, WDR77, WLS, XPO1, XPO4, XPO7, XPOT, XRCC5, XRCC6, XRN2, YAE1, YBX1, YBX3, YIF1A,
YKT6, YTHDC2, YTHDF2, YWHAE, YWHAQ, YWHAZ, ZC3H15, ZC3H4, ZC3HAV1L, ZFPL1, ZNF510, ZNRD2, ZW10, ZWILCH
